Organism: Bos taurus
Source: Gene Ontology annotations
Aspect: biological process
Evidence codes: IEA electronic annotation

Genes annotated directly: involved in, IEA (4):
TRIM17, SMPD1, P4HB, TRIM11

GO term: positive regulation of viral entry into host cell
Any process that activates or increases the frequency, rate or extent of the introduction of viral entry into the host cell.
Identifier: GO:0046598
Synonyms: positive regulation of viral penetration into host cell
Parent terms: is a regulation of viral entry into host cell; is a positive regulation by symbiont of entry into host; is a positive regulation of viral life cycle
Regulates: positively regulates symbiont entry into host cell
